Organism: Bos taurus
Source: Gene Ontology annotations
Aspect: molecular function
Evidence codes: IBA biological aspect of ancestor; IDA direct assay; IEA electronic annotation; IPI physical interaction; ISS sequence or structural similarity

Genes annotated directly (8):
- CDC37 (cell division cycle 37, HSP90 cochaperone): enables, IEA; IBA
- DNAJC6: enables, IDA PMID:8524399
- DNAJC9: enables, IBA; IEA
- HSF1: enables, ISS
- HSPA1L: enables, IBA; IEA
- HSPA6: enables, IBA; IEA
- MSR1 (macrophage scavenger receptor 1): enables, IPI with HSPA1A, HSP90AB1 PMID:11785981
- ZFP36 (ZFP36 ring finger protein): enables, IEA; ISS

Genes annotated directly: enables, IEA (22):
- A0A3Q1LUN8
- A0ABI0P0L7
- APOA1 (apolipoprotein A1)
- APOA2 (apolipoprotein A2)
- CAMKMT (calmodulin-lysine N-methyltransferase)
- DNAJA1
- DNAJA2
- DNAJA3
- DNAJA4
- DNAJC7
- EEF1AKMT3 (EEF1A lysine methyltransferase 3)
- FAF1 (Fas associated factor 1)
- FKBP5 (FKBP prolyl isomerase 5)
- HTT (huntingtin)
- ITGAM (integrin subunit alpha M)
- LIMK1 (LIM domain kinase 1)
- METTL21C (methyltransferase 21C, AARS1 lysine)
- NMI (N-myc and STAT interactor)
- PACRG (parkin coregulated)
- PDXP (pyridoxal phosphatase)
- PPID (peptidylprolyl isomerase D)
- TPR (translocated promoter region, nuclear basket protein)

Genes annotated directly: enables, IBA (9):
HSPA8, HSPA9, CDC37L1, TOMM34, HSPA13, HSPA5, HSPA2, HSPA1A, HSPA14

Further genes annotated to more specific terms (48):
- AHSA1 (activator of HSP90 ATPase activity 1)
- BAG6 (BAG cochaperone 6)
- BMAL1 (basic helix-loop-helix ARNT like 1)
- CDK5 (cyclin dependent kinase 5)
- CHORDC1 (cysteine and histidine rich domain containing 1)
- CYP2C87 (cytochrome P450 family 2 subfamily C member 87)
- CYP2E1 (cytochrome P450 family 2 subfamily E member 1)
- DNAJB1
- DNAJB12
- DNAJB14
- DNAJB2
- DNAJB6
- DNAJB8
- DNAJC18
- DNAJC2
- DNAJC8
- DNLZ (DNL-type zinc finger)
- ERN1 (endoplasmic reticulum to nucleus signaling 1)
- FICD (FIC domain protein adenylyltransferase)
- FKBP6 (FKBP prolyl isomerase family member 6 (inactive))
- GMEB1 (glucocorticoid modulatory element binding protein 1)
- HDAC6 (histone deacetylase 6)
- HDAC8 (histone deacetylase 8)
- HIF1A (hypoxia inducible factor 1 subunit alpha)
- HIKESHI
- KPNB1 (karyopherin subunit beta 1)
- KSR1 (kinase suppressor of ras 1)
- LOC780805 (sterile alpha motif domain containing 13)
- MVD (mevalonate diphosphate decarboxylase)
- NOD2 (nucleotide binding oligomerization domain containing 2)
- NPAS2 (neuronal PAS domain protein 2)
- NR3C1 (nuclear receptor subfamily 3 group C member 1)
- NUP62 (nucleoporin 62)
- PGLYRP1 (peptidoglycan recognition protein 1)
- PPEF2 (protein phosphatase with EF-hand domain 2)
- PTGES3 (prostaglandin E synthase 3)
- PTGES3L (prostaglandin E synthase 3 like)
- RNF207 (ring finger protein 207)
- SACS (sacsin molecular chaperone)
- SLC12A2 (solute carrier family 12 member 2)
- SNCA (synuclein alpha)
- STIP1 (stress induced phosphoprotein 1)
- TELO2 (telomere maintenance 2)
- TSC2 (TSC complex subunit 2)
- TTC4 (tetratricopeptide repeat domain 4)
- UNC45A (unc-45 myosin chaperone A)
- UNC45B (unc-45 myosin chaperone B)
- USP19 (ubiquitin specific peptidase 19)

GO term: heat shock protein binding
Binding to a heat shock protein, a protein synthesized or activated in response to heat shock.
Identifier: GO:0031072
Parent terms: is a protein binding
Child terms with annotated genes: Hsp70 protein binding (35); Hsp27 protein binding (1); Hsp90 protein binding (33)
